# acetate transport

Organism: Xenopus tropicalis
Source: Gene Ontology annotations
Aspect: biological process
Evidence codes: ISS sequence or structural similarity

The directed movement of acetate into, out of or within a cell, or between cells, by means of some agent such as a transporter or pore.

Genes annotated directly (1):
- slc5a8 (solute carrier family 5 member 8, gene 1): acts upstream of or within, ISS

Identifier: GO:0006846
Parent terms: is a monocarboxylic acid transport
